DNDI1417260
Homo sapiens, DGIdb

Targets (4):
- NPC1 (NPC intracellular cholesterol transporter 1): DTC
- RAB9A (RAB9A, member RAS oncogene family): DTC
- SMN1 (survival of motor neuron 1, telomeric): DTC
- SMN2 (survival of motor neuron 2, centromeric): DTC
